Organism: Mus musculus
Source: MSigDB 2026.2.Mm, Mammalian Phenotype Ontology

Members (5):
- Sftpd (surfactant associated protein D)
- Lyst (lysosomal trafficking regulator)
- Hps1 (HPS1, biogenesis of lysosomal organelles complex 3 subunit 1)
- Npc1 (NPC intracellular cholesterol transporter 1)
- Rab38 (RAB38, member RAS oncogene family)

Gene list: MP_ENLARGED_ALVEOLAR_LAMELLAR_BODIES
increased size of the specialized secretory organelles found in the cytoplasm of type II pneumocytes and involved in the synthesis, secretion, and reutilization of pulmonary surfactant
Exact source: MP:0010815
